GO term: nuclear glucocorticoid receptor binding
Species: Homo sapiens
Database: Gene Ontology annotations
Description: Binding to a nuclear glucocorticoid receptor.
Identifier: GO:0035259
Parent terms: is a nuclear receptor binding
Aspect: molecular function
Evidence codes: IBA biological aspect of ancestor; IDA direct assay; IEA electronic annotation; IPI physical interaction

Genes annotated directly (8):
- NR4A1 (nuclear receptor subfamily 4 group A member 1): enables, IBA
- NR4A2 (nuclear receptor subfamily 4 group A member 2): enables, IBA; IEA
- NR4A3 (nuclear receptor subfamily 4 group A member 3): enables, IBA
- NRIP1 (nuclear receptor interacting protein 1): enables, IPI with NR3C1 PMID:10364267; IPI with NR3C1 PMID:11266503; IPI with NR3C1 PMID:12773562; IBA
- SMAD3 (SMAD family member 3): enables, IPI with NR3C1 PMID:12902338
- STAT5B (signal transducer and activator of transcription 5B): enables, IPI with NR3C1 PMID:12552091
- TACC1 (transforming acidic coiled-coil containing protein 1): enables, IDA PMID:20078863
- YWHAH (tyrosine 3-monooxygenase/tryptophan 5-monooxygenase activation protein eta): enables, IPI with NR3C1 PMID:9079630

Genes annotated directly: enables, IEA (6):
- CEBPB (CCAAT enhancer binding protein beta)
- ETS2 (ETS proto-oncogene 2, transcription factor)
- FKBP4 (FKBP prolyl isomerase 4)
- FLT3 (fms related receptor tyrosine kinase 3)
- NCOR2 (nuclear receptor corepressor 2)
- STAT3 (signal transducer and activator of transcription 3)
